# HP_ZONULAR_CATARACT

Organism: Homo sapiens
Source: MSigDB 2026.2.Hs, Human Phenotype Ontology

Zonular cataract. Zonular cataracts are defined to be cataracts that affect specific regions of the lens. [HPO_CONTRIBUTOR:vkumar, https://orcid.org/0000-0002-0736-9199, PMID:18035564]

Members (52):
- ACADS (acyl-CoA dehydrogenase short chain)
- BEST1 (bestrophin 1)
- BFSP1 (beaded filament structural protein 1)
- CFAP410 (cilia and flagella associated protein 410)
- CHMP4B (charged multivesicular body protein 4B)
- CLPB (ClpB family mitochondrial disaggregase)
- COL18A1 (collagen type XVIII alpha 1 chain)
- CRYBA1 (crystallin beta A1)
- CRYBA4 (crystallin beta A4)
- CRYBB1 (crystallin beta B1)
- CRYBB2 (crystallin beta B2)
- CRYBB3 (crystallin beta B3)
- CRYGB (crystallin gamma B)
- CRYGC (crystallin gamma C)
- CRYGS (crystallin gamma S)
- EFEMP1 (EGF-like fibulin extracellular matrix protein 1)
- FDXR (ferredoxin reductase)
- FTL (ferritin light chain)
- FYCO1 (FYVE and coiled-coil domain autophagy adaptor 1)
- FZD5 (frizzled class receptor 5)
- GALK1 (galactokinase 1)
- GJA1 (gap junction protein alpha 1)
- GJA3 (gap junction protein alpha 3)
- GJA5 (gap junction protein alpha 5)
- GJA8 (gap junction protein alpha 8)
- GNPAT (glyceronephosphate O-acyltransferase)
- HSF4 (heat shock transcription factor 4)
- HYAL2 (hyaluronidase 2)
- IMPG2 (interphotoreceptor matrix proteoglycan 2)
- KIAA1549 (KIAA1549)
- LIM2 (lens intrinsic membrane protein 2)
- MAF (MAF bZIP transcription factor)
- MIP (major intrinsic protein of lens fiber)
- MVK (mevalonate kinase)
- NF2 (NF2, moesin-ezrin-radixin like (MERLIN) tumor suppressor)
- NHEJ1 (non-homologous end joining factor 1)
- NHS (NHS actin remodeling regulator)
- NR2E3 (nuclear receptor subfamily 2 group E member 3)
- NR6A1 (nuclear receptor subfamily 6 group A member 1)
- OCRL (OCRL inositol polyphosphate-5-phosphatase)
- OPA3 (outer mitochondrial membrane lipid metabolism regulator OPA3)
- PAK2 (p21 (RAC1) activated kinase 2)
- PANK4 (pantothenate kinase 4 (inactive))
- PRG4 (proteoglycan 4)
- RECQL4 (RecQ like helicase 4)
- RTN4IP1 (reticulon 4 interacting protein 1)
- SEC23A (SEC23 homolog A, COPII component)
- SLC2A1 (solute carrier family 2 member 1)
- UBAP1L (ubiquitin associated protein 1 like)
- VIM (vimentin)
- WFS1 (wolframin ER transmembrane glycoprotein)
- ZNF408 (zinc finger protein 408)

Exact source: HP:0010920
